GO term: auditory behavior
Species: Canis lupus familiaris
Database: Gene Ontology annotations
Description: The behavior of an organism in response to a sound.
Identifier: GO:0031223
Synonyms: auditory behaviour; behavioral response to sound; behavioural response to sound
Parent terms: is a mechanosensory behavior; part of response to auditory stimulus
Child terms with annotated genes: vocal learning (4)
Aspect: biological process
Evidence codes: IEA electronic annotation

Genes annotated directly (2):
- NEUROG1 (neurogenin 1): involved in, IEA
- TIFAB (TIFA inhibitor): involved in, IEA

Further genes annotated to more specific terms (4):
- CNTNAP2 (contactin associated protein 2)
- HTT (huntingtin)
- NRXN2 (neurexin 2)
- STRA6 (signaling receptor and transporter of retinol STRA6)
